# skiddy WBPhenotype:0001209

Organism: Caenorhabditis elegans
Source: WormEnrichr library Phenotypes WormBase 2018
Set type: genes associated with a phenotype

Genes (16):
- srf-10
- bus-12 (uncharacterized protein)
- glf-1 (Amine oxidase domain-containing protein)
- 21ur-15611 (ncRNA)
- bus-4 (N-acetylgalactosaminide beta-1,3-galactosyltransferase)
- bus-16
- cuti-1 (Protein cuti-1)
- 21ur-8828 (ncRNA)
- bus-19 (VTT domain-containing protein)
- bus-18 (Lysophosphatidylinositol acyltransferase 10)
- bus-17 (Hexosyltransferase)
- bus-8
- pst-1 (Adenosine 3'-phospho 5'-phosphosulfate transporter 1)
- bus-8A (Ovule protein)
- bus-5 (dTDP-D-glucose 4,6-dehydratase)
- srf-3 (UDP-galactose/UDP-N-acetylglucosamine transporter srf-3)
